Bacillus methanolicus: curated Gene Ontology annotations
Source: UniProt-GOA
Evidence codes: EXP inferred from experiment; IDA direct assay

cytoplasm (cellular component, GO:0005737)
- mdh (NAD-dependent methanol dehydrogenase): located in, IDA PMID:2673121

hydrolase activity (molecular function, GO:0016787)
- act (Methanol dehydrogenase activator): enables, IDA PMID:1995643

magnesium ion binding (molecular function, GO:0000287)
- mdh: enables, IDA PMID:2673121; enables, IDA PMID:12351635
- act: enables, IDA PMID:1995643

methanol dehydrogenase (NAD+) activity (molecular function, GO:0050093)
- mdh: enables, IDA PMID:2673121; enables, IDA PMID:12089158; enables, EXP PMID:12351635

zinc ion binding (molecular function, GO:0008270)
- mdh: enables, IDA PMID:1995642; enables, IDA PMID:1644761
